Organism: Homo sapiens
Source: ChEA3 tissue library, endocrine glands
Content: genes co-expressed with the factor in samples of this tissue

Co-expressed genes (300):
RP11-97I14.1, SPRR2G, OR7A3P, OR4C7P, OR9M1P, OR4A19P, RP11-467I20.4, RP11-173D3.3, RP11-646J21.7, RBMY1J, TSPY17P, RP11-324E6.4, OR2T27, RPL30P9, OR4A8, HSFY4P, RPL30P12, RP11-290L1.7, OR10Q2P, IFNL3, OR1E2, HMGN1P5, RP11-157B13.13, RP11-157B13.3, TCP11X3P,
CTA-415G2.2, OR51T1, RP11-386B1.1, AC123900.2, OR4K13, OR13C7, OR9K2, DEFB123, RARRES2P10, OR4A21P, OR6C73P, SQSTM1P1, CLUHP1, IZUMO3, RP11-706C16.13, RP11-173M1.3, AC013410.2, RP11-134L4.2, OR7E160P, OFD1P12Y, RBMY2WP, RP11-428G5.1, RP11-34P1.4, C2orf69P1, RP11-398A8.2,
RBM22P6, GRPEL2P1, RP11-795A2.2, AC073987.2, CYP4F36P, RP11-502F1.2, CTD-2526L21.2, RP11-146P2.1, OR5F2P, CICP2, RP11-812E19.5, C1QL1P1, HELT, GOLGA6L16P, KRTAP4-4, RP11-216P16.7, RP11-416K24.1, OR9K1P, RP11-393K12.4, RP11-377H23.1, MTCO2P5, OR9Q2, OR4K5, AC226150.3, MKNK2P1,
IGLVIV-53, RP11-495P10.4, RP11-234P3.4, AGGF1P6, RP11-315O8.1, AC007064.29, TBL1YP1, OR4C1P, AF238378.7, RP11-218D6.3, RP11-12D5.5, RP11-175I17.6, FAM218BP, NUP210P1, MSRB1P1, RP11-12D5.6, RP11-420H19.1, CRYGB, GARS1P1, LCE3E, ZNF736P6Y, RP11-589M2.1, OR51F1, GPR139, MTND6P2,
BAGE5, RP1-202I21.3, RP11-486M3.2, OR4E2, RP11-21C4.4, TP53TG3HP, RP11-569H17.1, RBM22P12, UBQLN4P2, MOB1AP2, AC006548.26, RP11-393N21.1, RP11-81H14.4, RP11-265D19.7, GU182343.1, RPL35AP22, RP11-616M22.9, AC002523.1, KRTAP23-1, RP11-285M22.2, AC006328.9, CH17-223I5.1, CLUHP2, GU182343.7, IGKV2D-19,
IGLVVII-41-1, RP1-20I3.3, RP11-485B17.9, RP11-693I21.1, RP11-73B8.3, OC90, IGLV3-4, RP11-448N3.1, AC114814.2, CNN2P11, HAUS8P1, OR7G15P, OR8K4P, RP11-1360M22.10, RP11-162D9.1, RP11-515C16.7, RP11-593F5.1, SRD5A1P1, SSX19P, PPP1R1AP2, BOLA2P1, RP11-108M12.2, RP11-436P7.1, RPEP5, RP11-164N20.2,
AC009500.2, LSM1P2, RP11-347H15.6, LCN1P2, RP11-1267H10.4, OR5L1, TUBB1P1, RP11-357E16.1, RP11-180I4.1, OR5L2, RP11-21I4.4, RNF10P1, TAAR5, RP11-242C24.3, CTD-2200P10.3, OR10AK1P, RPS21P8, IGHVII-46-1, HPRT1P3, MRPS16P1, DDX43P2, REREP2Y, RP1-20N18.10, RP11-377K22.2, CTC-457E21.7,
MTND1P30, MCRIP2P2, MRPS33P3, MTND4LP17, RP11-719C20.1, AC010468.3, OR6U2P, BOD1P2, HMGB3P13, RP11-113C12.8, RP11-166B2.9, RP11-433B3.1, RP11-680G24.7, RP11-958N24.4, RP11-80F22.8, LCE6A, RP11-535I24.2, HIGD1AP10, OR5AP2, CTD-2230M5.3, NF1P3, SSU72P1, RP1-298M8.1, YWHAEP4, EIF4EBP2P1,
RP11-681H10.1, GU182352.4, RP11-88H1.1, CCNQP2, KRTAP13-5P, BSNDP4, AC092570.1, OR7D4, RP11-118G23.4, HOXA10-HOXA9, SNRPEP10, KRTAP13-1, RP11-89M20.1, CSF2RBP1, RP11-265G8.3, RP11-1072C15.7, RAET1M, RPL12P50, OR52Z1, RPL17P46, MRPS17P9, SLX9P3, FTLP19, TPM3P3, RP11-451H23.2,
GLUD1P4, RP11-10F11.3, RP11-533K11.1, ELOCP30, SRIP2, RP11-101E5.2, RP11-20E23.1, RP11-266I3.8, RP11-5P18.3, VN1R4, TUBB3P2, VN1R79P, OR4P4, AC083939.1, IGKV3-31, MTND6P14, RP1-281E18.1, RP1-91N13.1, RP11-932O9.3, RP11-51L5.4, RP11-302F12.4, AC006987.5, RP11-344N17.9, OR56A4, RARRES2P8,
AC236040.1, OR5AS1, OR4C13, AC092578.1, AZU1P1, OR10C1, PRAMEF32P, RP11-441A11.1, RP11-228O6.2, RP11-134C1.1, AC073465.2, OR51N1P, RP11-43A1.1, GS1-466O4.3, RP11-25P11.2, NDUFA5P1, AC002486.2, PRSS58, RP11-24P24.1, MTND6P25, RP11-1277H1.3, AC004866.3, CYP46A4P, CBX3P8, RP11-781P14.3,
RP11-313I2.8, OR4C11, CYCSP44, MTCO3P4, RP11-348M3.6, RP11-485B17.12, RP11-75N20.2, RP11-796L2.1, OR51H2P, RP5-1046G13.2, RP11-960H2.2, HMGN1P32, LLNLF-191E4.2, MTND2P25, DUXAP6, RP11-510N19.3, CYP4A43P, OR4A42P, OR51P1P, RP3-468B3.4, RP11-1113C11.2, KRT128P, MARK2P10, RP11-140C18.2, RP11-135M8__A.1

Transcription factor: HOXB1 (homeobox B1)
